L-ascorbic acid transmembrane transport
Sus scrofa, Gene Ontology annotations

The process in which L-ascorbic acid is transported across a lipid bilayer, from one side of a membrane to the other. L-ascorbate, (2R)-2-[(1S)-1,2-dihydroxyethyl]-4-hydroxy-5-oxo-2,5-dihydrofuran-3-olate, is vitamin C and has co-factor and anti-oxidant activities in many species.

Identifier: GO:0015882
Synonyms: L-ascorbate transport; vitamin C transport
Parent terms: is a monosaccharide transmembrane transport; is a vitamin transmembrane transport; is a carboxylic acid transmembrane transport
Aspect: biological process
Evidence codes: IBA biological aspect of ancestor; IEA electronic annotation

Genes annotated directly (2):
- SLC23A1 (solute carrier family 23 member 1): involved in, IBA; IEA
- SLC23A2 (solute carrier family 23 member 2): involved in, IBA; IEA
